# Supt6 (SPT6, histone chaperone and transcription elongation factor)

Organism: Mus musculus
Source: TransmiR v3, ChIP-seq

Level 1: binding at a predicted promoter (33):
mmu-mir-291a, mmu-mir-30c-1, mmu-mir-30e, mmu-mir-291b, mmu-mir-1938, mmu-mir-5113, mmu-mir-7671, mmu-mir-3074-2, mmu-mir-5620, mmu-mir-6930, mmu-mir-295, mmu-mir-293, mmu-mir-6935, mmu-mir-7079, mmu-mir-290a, mmu-mir-7029, mmu-mir-12197, mmu-mir-743b, mmu-mir-5119, mmu-mir-3471-1, mmu-mir-6546, mmu-mir-5615-2, mmu-mir-294, mmu-mir-5615-1, mmu-mir-497b,
mmu-mir-101c, mmu-mir-219a-1, mmu-mir-6899, mmu-mir-5136, mmu-mir-292a, mmu-mir-7653, mmu-mir-743a, mmu-mir-6236

Level 2: binding at a promoter supported by high-throughput data (29):
- mmu-let-7f-2
- mmu-mir-1893
- mmu-mir-1894
- mmu-mir-1930
- mmu-mir-1947
- mmu-mir-199a-2
- mmu-mir-207
- mmu-mir-214
- mmu-mir-3064
- mmu-mir-3066
- mmu-mir-3113
- mmu-mir-324
- mmu-mir-3535
- mmu-mir-423
- mmu-mir-6374
- mmu-mir-682
- mmu-mir-692-2
- mmu-mir-692-3
- mmu-mir-6936
- mmu-mir-6951
- mmu-mir-6952
- mmu-mir-6979
- mmu-mir-6992
- mmu-mir-7067
- mmu-mir-7070
- mmu-mir-7650
- mmu-mir-7a-1
- mmu-mir-8102
- mmu-mir-98
